Organism: Homo sapiens
Source: DoRothEA, low-confidence levels D and E
Confidence scale: A (highest, curated) to E (lowest, predicted from motifs or co-expression)

Confidence D, positive mode of regulation (10):
- ADA (adenosine deaminase)
- CLDN2 (claudin 2)
- DSC2 (desmocollin 2)
- IRF2BP2 (interferon regulatory factor 2 binding protein 2)
- KRT20 (keratin 20)
- PCNA (proliferating cell nuclear antigen)
- POSTN (periostin)
- PPARG (peroxisome proliferator activated receptor gamma)
- PTGS2 (prostaglandin-endoperoxide synthase 2)
- TBP (TATA-box binding protein)

Transcription factor: CDX1 (caudal type homeobox 1)
